# cellular response to glucose starvation

Organism: Xenopus tropicalis
Source: Gene Ontology annotations
Aspect: biological process
Evidence codes: IBA biological aspect of ancestor; IEA electronic annotation

Any process that results in a change in state or activity of a cell (in terms of movement, secretion, enzyme production, gene expression, etc.) as a result of deprivation of glucose.

Genes annotated directly (1):
- asns (asparagine synthetase (glutamine-hydrolyzing)): acts upstream of or within, IEA

Genes annotated directly: involved in, IBA (4):
- kics2 (chromosome 12 open reading frame 66KICSTOR subunit 2)
- prkag1 (protein kinase, AMP-activated, gamma 1 non-catalytic subunit)
- prkag2 (protein kinase, AMP-activated, gamma 2 non-catalytic subunit)
- prkag3 (protein kinase, AMP-activated, gamma 3 non-catalytic subunit)

Identifier: GO:0042149
Parent terms: is a cellular response to starvation
